# Secondary Parkinson Disease

Organism: Homo sapiens
Source: DisGeNET, curated associations
Class: Disease or Syndrome

Associated genes (12):
- BCHE (butyrylcholinesterase): score 0.30; CTD; 1 papers
- CNR2 (cannabinoid receptor 2): score 0.30; CTD; 1 papers
- GDNF (glial cell derived neurotrophic factor): score 0.30; CTD; 1 papers
- NOS2 (nitric oxide synthase 2): score 0.30; CTD; 1 papers
- PRKN (parkin RBR E3 ubiquitin protein ligase): score 0.30; CTD; 1 papers
- ABCB1 (ATP binding cassette subfamily B member 1): score 0.30; CTD; 1 papers
- PON1 (paraoxonase 1): score 0.30; CTD; 1 papers
- RGS2 (regulator of G protein signaling 2): score 0.30; CTD; 1 papers
- SHH (sonic hedgehog signaling molecule): score 0.30; CTD; 1 papers
- TFAM (transcription factor A, mitochondrial): score 0.30; CTD; 1 papers
- ATP13A2 (ATPase cation transporting 13A2): score 0.30; CTD; 1 papers
- FMC1 (formation of mitochondrial complex V assembly factor 1): score 0.30; CTD; 1 papers

UMLS: C0030569
